# PMC8724844-bt-30-1-98-supple2.xlsx-Hallmark pathways-CEBPD CEBPD

Organism: Homo sapiens
Source: Enrichr library Rummagene transcription factors
Set type: gene sets mined from supplementary tables of open-access papers
Resource: https://rummagene.com/

Genes (25):
ABLIM1, ADIPOR2, ATP5PO, BMP2, CACNA1H, CASP4, CASP5, CCL7, CD276, FGF16, NUP153, OXTR, PHYH, PPIF, PPP4C, PRAF2, PTGES3, RAF1, RBM4, RICTOR, SLC10A3, SMAD3, SNRPB2, TGFB1, TPBG

Study: PMC8724844
